# utilization of nitrogen source: decreased (proline)

Organism: Nakaseomyces glabratus CBS 138
Source: Candida Genome Database phenotype annotations

Genes whose perturbation gives this phenotype (1):
- GLN3 (nitrogen-responsive transcriptional regulator GLN3): null, homozygous diploid, classical genetics PMID:27222014

Parent terms: is a utilization of nitrogen source: decreased
